GOBP_NEGATIVE_REGULATION_OF_RESPONSE_TO_CYTOKINE_STIMULUS
Homo sapiens, MSigDB 2026.2.Hs, GO biological process

negative regulation of response to cytokine stimulus

Exact source: GO:0060761

Members (109):
- DCST1 (DC-STAMP domain containing 1)
- SMIM30 (small integral membrane protein 30)
- MAP2K5 (mitogen-activated protein kinase kinase 5)
- RFFL (ring finger and FYVE like domain containing E3 ubiquitin protein ligase)
- PALM3 (paralemmin 3)
- TLE5 (TLE family member 5, transcriptional modulator)
- PYDC1 (pyrin domain containing 1)
- MUL1 (mitochondrial E3 ubiquitin protein ligase 1)
- OAS3 (2'-5'-oligoadenylate synthetase 3)
- OTUD4 (OTU deubiquitinase 4)
- BIRC8 (baculoviral IAP repeat containing 8)
- IL1RAP (interleukin 1 receptor accessory protein)
- IL1RN (interleukin 1 receptor antagonist)
- MIR27B (microRNA 27b)
- TRAIP (TRAF interacting protein)
- GAS6 (growth arrest specific 6)
- CNOT7 (CCR4-NOT transcription complex subunit 7)
- KLF4 (KLF transcription factor 4)
- CARD8 (caspase recruitment domain family member 8)
- GIGYF2 (GRB10 interacting GYF protein 2)
- MIR98 (microRNA 98)
- CCL5 (C-C motif chemokine ligand 5)
- SORL1 (sortilin related receptor 1)
- IL36RN (interleukin 36 receptor antagonist)
- IL1R1 (interleukin 1 receptor type 1)
- NLRP2B (NLR family pyrin domain containing 2B)
- NR1H2 (nuclear receptor subfamily 1 group H member 2)
- MMP12 (matrix metallopeptidase 12)
- MIRLET7A1 (microRNA let-7a-1)
- EIF4E2 (eukaryotic translation initiation factor 4E family member 2)
- PPP2CB (protein phosphatase 2 catalytic subunit beta)
- PADI2 (peptidyl arginine deiminase 2)
- MIR29B1 (microRNA 29b-1)
- PTPRC (protein tyrosine phosphatase receptor type C)
- H2BC11 (H2B clustered histone 11)
- NOL3 (nucleolar protein 3)
- NR1H4 (nuclear receptor subfamily 1 group H member 4)
- MIR146A (microRNA 146a)
- MIR27A (microRNA 27a)
- SH2B3 (SH2B adaptor protein 3)
- PELI3 (pellino E3 ubiquitin protein ligase family member 3)
- PXDN (peroxidasin)
- CYLD (CYLD lysine 63 deubiquitinase)
- IL6ST (interleukin 6 cytokine family signal transducer)
- TAX1BP1 (Tax1 binding protein 1)
- ISG15 (ISG15 ubiquitin like modifier)
- ACKR5 (atypical chemokine receptor 5)
- MIR99A (microRNA 99a)
- MIRLET7C (microRNA let-7c)
- MIR24-1 (microRNA 24-1)
- MAPK7 (mitogen-activated protein kinase 7)
- NLRC5 (NLR family CARD domain containing 5)
- NR1H3 (nuclear receptor subfamily 1 group H member 3)
- ARG1 (arginase 1)
- ZNF675 (zinc finger protein 675)
- PARP14 (poly(ADP-ribose) polymerase family member 14)
- TTLL12 (tubulin tyrosine ligase like 12)
- APOA1 (apolipoprotein A1)
- MIR101-1 (microRNA 101-1)
- SIGIRR (single Ig and TIR domain containing)
- GPS2 (G protein pathway suppressor 2)
- CARD16 (caspase recruitment domain family member 16)
- ADIPOQ (adiponectin, C1Q and collagen domain containing)
- IL11 (interleukin 11)
- DNAJA3 (DnaJ heat shock protein family (Hsp40) member A3)
- PPARG (peroxisome proliferator activated receptor gamma)
- PYDC2 (pyrin domain containing 2)
- STAP1 (signal transducing adaptor family member 1)
- MIR520C (microRNA 520c)
- XIAP (X-linked inhibitor of apoptosis)
- OTOP1 (otopetrin 1)
- IL1B (interleukin 1 beta)
- IL6 (interleukin 6)
- TREM2 (triggering receptor expressed on myeloid cells 2)
- IL1R2 (interleukin 1 receptor type 2)
- STAT2 (signal transducer and activator of transcription 2)
- MIR125B1 (microRNA 125b-1)
- GSTP1 (glutathione S-transferase pi 1)
- CACTIN (cactin, spliceosome C complex subunit)
- MIR130A (microRNA 130a)
- IL11RA (interleukin 11 receptor subunit alpha)
- MIR26A1 (microRNA 26a-1)
- RNF113A (ring finger protein 113A)
- MIR152 (microRNA 152)
- BIRC7 (baculoviral IAP repeat containing 7)
- METTL3 (methyltransferase 3, N6-adenosine-methyltransferase complex catalytic subunit)
- YTHDF3 (YTH N6-methyladenosine RNA binding protein F3)
- OAS1 (2'-5'-oligoadenylate synthetase 1)
- SLIT2 (slit guidance ligand 2)
- USP25 (ubiquitin specific peptidase 25)
- IL1A (interleukin 1 alpha)
- MIR135A1 (microRNA 135a-1)
- PTPN2 (protein tyrosine phosphatase non-receptor type 2)
- ANXA4 (annexin A4)
- MIRLET7E (microRNA let-7e)
- F2RL1 (F2R like trypsin receptor 1)
- SLIT3 (slit guidance ligand 3)
- CCDC3 (coiled-coil domain containing 3)
- SAMHD1 (SAM and HD domain containing deoxynucleoside triphosphate triphosphohydrolase 1)
- NAIP (NLR family apoptosis inhibitory protein)
- IRAK3 (interleukin 1 receptor associated kinase 3)
- MIR21 (microRNA 21)
- USP18 (ubiquitin specific peptidase 18)
- DICER1 (dicer 1, ribonuclease III)
- ROBO1 (roundabout guidance receptor 1)
- YTHDF2 (YTH N6-methyladenosine RNA binding protein F2)
- MIR20A (microRNA 20a)
- MIR125A (microRNA 125a)
- MIR138-1 (microRNA 138-1)
